regulation of neuroblast proliferation
Homo sapiens, Harmonizome dataset GO Biological Process Annotations

Any process that modulates the frequency, rate or extent of neuroblast proliferation. (Gene Ontology, GO_1902692)

Link: http://amigo.geneontology.org/amigo/term/GO:1902692
Set type: biological process
Association: gene-biological process associations from curated gene annotations
Measurement: association by literature curation

Genes (29):
- TGFB1 (transforming growth factor beta 1)
- PAX6 (paired box 6)
- HIF1A (hypoxia inducible factor 1 subunit alpha)
- TP53 (tumor protein p53)
- LRRK2 (leucine rich repeat kinase 2)
- KCTD11 (potassium channel tetramerization domain containing 11)
- CTNNA1 (catenin alpha 1)
- SOX10 (SRY-box transcription factor 10)
- SMO (smoothened, frizzled class receptor)
- DISC1 (DISC1 scaffold protein)
- VEGFA (vascular endothelial growth factor A)
- SOX2 (SRY-box transcription factor 2)
- ZNF335 (zinc finger protein 335)
- BDNF (brain derived neurotrophic factor)
- NF1 (neurofibromin 1)
- SMARCD3 (SWI/SNF related BAF chromatin remodeling complex subunit D3)
- GLI3 (GLI family zinc finger 3)
- DRD2 (dopamine receptor D2)
- DCT (dopachrome tautomerase)
- FZD3 (frizzled class receptor 3)
- SIX3 (SIX homeobox 3)
- SHH (sonic hedgehog signaling molecule)
- CTNNB1 (catenin beta 1)
- VAX1 (ventral anterior homeobox 1)
- DMRTA2 (DMRT like family A2)
- NOTCH1 (notch receptor 1)
- OTP (orthopedia homeobox)
- VEGFC (vascular endothelial growth factor C)
- ASPM (assembly factor for spindle microtubules)
